Disease: strabismus
Species: Xenopus tropicalis
Database: Alliance of Genome Resources disease annotations
Description: A hyperopia that is characterized by eyes that do not properly align with each other when looking at an object.
Identifier: DOID:540
Synonyms: Comitant Strabismus; Convergent Comitant Strabismus; Noncomitant Strabismus; Phoria; phorias; squint
Parent terms: is a ocular motility disease; is a hyperopia
Child terms with annotated genes: 3MC syndrome 2 (1); Duane retraction syndrome (4)
Evidence codes: IEA electronic annotation

Associated genes (1):
- bmp4 (bone morphogenetic protein 4): marker via orthology, IEA based on BMP4 (Hsa)

Further genes annotated to more specific terms (5):
foxl2, mafb, colec11, sall4, chn1
